# CMP biosynthetic process

Organism: Saccharomyces cerevisiae S288C
Source: Gene Ontology annotations
Aspect: biological process
Evidence codes: IEA electronic annotation

The chemical reactions and pathways resulting in the formation of CMP, cytidine monophosphate.

Genes annotated directly (2):
- DAS2 (putative uridine kinase DAS2): involved in, IEA
- URK1 (uridine kinase URK1): involved in, IEA

Identifier: GO:0009224
Synonyms: CMP anabolism; CMP biosynthesis; CMP formation; CMP synthesis
Parent terms: is a pyrimidine ribonucleoside monophosphate biosynthetic process; is a pyrimidine ribonucleotide biosynthetic process; is a CMP metabolic process
